Relations of Homo sapiens HOXB8 in curated interaction databases, through Pathway Commons

HOXB8 interacts with ANKHD1 (BioGRID) [PMID 33961781]; ARAF (BIND) [PMID 12620389]; BACH1 (BioGRID) [PMID 31591481]; FAM110D (BioGRID) [PMID 33961781]; FBXO7 (BioGRID) [PMID 33961781]; GKN2 (BioGRID) [PMID 33961781]; IMPDH1 (BioGRID) [PMID 33961781]; KCTD9 (BioGRID) [PMID 33961781]; LONP1 (BioGRID) [PMID 33961781]; MEIS1 (HPRD) [PMID 15617687]; MEIS2 (HPRD) [PMID 11438208]; MMADHC (BioGRID) [PMID 33961781]; MYC (BioGRID) [PMID 35013218]; OTUD3 (BioGRID) [PMID 35675826]; PBX1 (BioGRID/HPRD) [PMID 11571641]; PBX2 (HPRD) [PMID 11438208]; PBX3 (BioGRID/HPRD) [PMID 11438208, 11571641]; PSMF1 (BioGRID) [PMID 33961781]; RAF1 (BIND) [PMID 12620389]; TBC1D23 (BioGRID) [PMID 33961781].